[pyruvate dehydrogenase (acetyl-transferring)]-phosphatase activity
Xenopus tropicalis, Gene Ontology annotations

Catalysis of the reaction: O-phospho-L-seryl-[pyruvate dehydrogenase E1 alpha subunit] + H2O = L-seryl-[pyruvate dehydrogenase E1 alpha subunit] + phosphate.

Identifier: GO:0004741
Synonyms: [pyruvate dehydrogenase (lipoamide)] phosphatase activity; [pyruvate dehydrogenase (lipoamide)] phosphatase, intrinsic catalyst activity; pyruvate dehydrogenase (lipoamide) phosphatase activity
Parent terms: is a protein serine/threonine phosphatase activity
Aspect: molecular function
Evidence codes: IBA biological aspect of ancestor; IEA electronic annotation

Genes annotated directly (2):
- pdp1 (pyruvate dehydrogenase phosphatase catalytic subunit 1): enables, IEA; IBA
- pdp2 (pyruvate dehyrogenase phosphatase catalytic subunit 2): enables, IEA; IBA
